GO term: protein-N-terminal amino-acid acetyltransferase activity
Species: Danio rerio
Database: Gene Ontology annotations
Description: Catalysis of the reaction: acetyl-CoA + an N-terminal L-alpha-aminoacyl-[protein] = CoA + H+ + N-terminal Nalpha-acetyl-L-alpha-aminoacyl-[protein].
Identifier: GO:0004596
Synonyms: acetyl-CoA:peptide alpha-N-acetyltransferase activity; acetyl-CoA:peptide nalpha-acetyltransferase activity; nalpha-acetyltransferase activity; peptide alpha-N-acetyltransferase activity; protein N-terminal acetyltransferase activity
Parent terms: is a protein N-acetyltransferase activity
Child terms with annotated genes: protein N-terminal-methionine acetyltransferase activity (4); tubulin N-terminal-methionine acetyltransferase activity (1); protein N-terminal-serine acetyltransferase activity (1)
Aspect: molecular function
Evidence codes: IBA biological aspect of ancestor; IEA electronic annotation; ISS sequence or structural similarity

Genes annotated directly (4):
- naa50 (N-alpha-acetyltransferase 50, NatE catalytic subunit): enables, ISS; IBA
- naa60 (N-alpha-acetyltransferase 60, NatF catalytic subunit): enables, IEA; ISS; IBA
- naa30 (N-alpha-acetyltransferase 30, NatC catalytic subunit): enables, IEA; IBA
- naa20 (N-alpha-acetyltransferase 20, NatB catalytic subunit): enables, IBA

Further genes annotated to more specific terms (2):
naa40, nat9
